GO term: intermembrane phospholipid transfer
Species: Canis lupus familiaris
Database: Gene Ontology annotations
Description: The transport of phospholipids between membranes in which a phospholipid molecule is transported through an aqueous phase from the outer leaflet of a donor membrane to the outer leaflet of an acceptor membrane.
Identifier: GO:0120010
Parent terms: is a phospholipid transport; is a intermembrane lipid transfer
Aspect: biological process
Evidence codes: IBA biological aspect of ancestor; IEA electronic annotation

Genes annotated directly (2):
- A0A8I3MJC5: involved in, IBA
- TRIAP1 (TP53 regulated inhibitor of apoptosis 1): involved in, IBA

Genes annotated directly: involved in, IEA (4):
OSBPL5, PRELID3B, STARD7, VAT1
